Organism: Homo sapiens
Source: Harmonizome dataset GO Biological Process Annotations 2023
Set type: biological process
Association: gene-biological process associations from curated gene annotations
Measurement: association by literature curation

Genes (11):
- BFSP1 (beaded filament structural protein 1)
- CRYGD (crystallin gamma D)
- HSF4 (heat shock transcription factor 4)
- MAF (MAF bZIP transcription factor)
- PLAAT1 (phospholipase A and acyltransferase 1)
- PLAAT3 (phospholipase A and acyltransferase 3)
- SIX3 (SIX homeobox 3)
- TDRD7 (tudor domain containing 7)
- WNT5B (Wnt family member 5B)
- WNT7A (Wnt family member 7A)
- WNT7B (Wnt family member 7B)

Set: lens fiber cell differentiation
The process in which a relatively unspecialized cell acquires specialized features of a lens fiber cell, any of the elongated, tightly packed cells that make up the bulk of the mature lens in the camera-type eye. The cytoplasm of a lens fiber cell is devoid of most intracellular organelles including the cell nucleus, and contains primarily crystallins, a group of water-soluble proteins expressed in vary large quantities. (Gene Ontology, GO_0070306)
Link: http://amigo.geneontology.org/amigo/term/GO_0070306
